# Cortical somatostatin (SST) interneuron, Brain

Organism: Homo sapiens
Source: CellMarker 2.0
Tissue: Brain
Condition: normal

Marker genes (3):
- SST (somatostatin): review (PMID 32958675)
- NPY (neuropeptide Y): review (PMID 32958675)
- CORT (cortistatin): review (PMID 32958675)

Papers: Convergent molecular, cellular, and cortical neuroimaging signatures of major depressive disorder. Proceedings of the National Academy of Sciences of the United States of America 2020 (PMID 32958675)
